Set: oligomeric
Species: Homo sapiens
Database: Harmonizome dataset GeneRIF Biological Term Annotations
Set type: biological term
Association: gene-biological term associations from literature-supported statements describing functions of genes
Measurement: association by literature curation

Genes (125):
- ABCA4 (ATP binding cassette subfamily A member 4)
- ABCG2 (ATP binding cassette subfamily G member 2 (JR blood group))
- ACAN (aggrecan)
- ACOT12 (acyl-CoA thioesterase 12)
- ACTB (actin beta)
- ADAMTS12 (ADAM metallopeptidase with thrombospondin type 1 motif 12)
- ADAMTS7 (ADAM metallopeptidase with thrombospondin type 1 motif 7)
- ADIPOQ (adiponectin, C1Q and collagen domain containing)
- ADRA1B (adrenoceptor alpha 1B)
- ADRB2 (adrenoceptor beta 2)
- AGER (advanced glycosylation end-product specific receptor)
- ANGPT1 (angiopoietin 1)
- APEX1 (apurinic/apyrimidinic endodeoxyribonuclease 1)
- APOBEC3G (apolipoprotein B mRNA editing enzyme catalytic subunit 3G)
- APOE (apolipoprotein E)
- APP (amyloid beta precursor protein)
- ASL (argininosuccinate lyase)
- ASPSCR1 (ASPSCR1 tether for SLC2A4, UBX domain containing)
- ATRIP (ATR interacting protein)
- BEST1 (bestrophin 1)
- BIRC2 (baculoviral IAP repeat containing 2)
- BIRC3 (baculoviral IAP repeat containing 3)
- BIRC5 (baculoviral IAP repeat containing 5)
- C1QTNF12 (C1q and TNF related 12)
- C3 (complement C3)
- CCL5 (C-C motif chemokine ligand 5)
- CD47 (CD47 molecule)
- CD74 (CD74 molecule)
- CHRM2 (cholinergic receptor muscarinic 2)
- CHRNA4 (cholinergic receptor nicotinic alpha 4 subunit)
- CHRNA7 (cholinergic receptor nicotinic alpha 7 subunit)
- CHRNB2 (cholinergic receptor nicotinic beta 2 subunit)
- COG4 (component of oligomeric golgi complex 4)
- COL2A1 (collagen type II alpha 1 chain)
- COL9A1 (collagen type IX alpha 1 chain)
- COMP (cartilage oligomeric matrix protein)
- CRADD (CARD and death domain containing adaptor protein)
- CRYAA (crystallin alpha A)
- CRYAB (crystallin alpha B)
- DAPK1 (death associated protein kinase 1)
- DGAT1 (diacylglycerol O-acyltransferase 1)
- ERN1 (endoplasmic reticulum to nucleus signaling 1)
- ERP44 (endoplasmic reticulum protein 44)
- FADD (Fas associated via death domain)
- FAS (Fas cell surface death receptor)
- GBA1 (glucosylceramidase beta 1)
- GBF1 (golgi brefeldin A resistant guanine nucleotide exchange factor 1)
- GNPTAB (N-acetylglucosamine-1-phosphate transferase subunits alpha and beta)
- GOLGA5 (golgin A5)
- HINT3 (histidine triad nucleotide binding protein 3)
- HLA-G (major histocompatibility complex, class I, G)
- HSPA8 (heat shock protein family A (Hsp70) member 8)
- HSPB1 (heat shock protein family B (small) member 1)
- HTT (huntingtin)
- IAPP (islet amyloid polypeptide)
- IGF1 (insulin like growth factor 1)
- INS (insulin)
- IRAK4 (interleukin 1 receptor associated kinase 4)
- ITGAV (integrin subunit alpha V)
- ITGB3 (integrin subunit beta 3)
- LONP2 (lon peptidase 2, peroxisomal)
- MAPK3 (mitogen-activated protein kinase 3)
- MAPT (microtubule associated protein tau)
- MBL2 (mannose binding lectin 2)
- MC1R (melanocortin 1 receptor)
- MCU (mitochondrial calcium uniporter)
- MIF (macrophage migration inhibitory factor)
- MIF4GD (MIF4G domain containing)
- MIR122 (microRNA 122)
- MUC5AC (mucin 5AC, oligomeric mucus/gel-forming)
- MUC5B (mucin 5B, oligomeric mucus/gel-forming)
- MUC6 (mucin 6, oligomeric mucus/gel-forming (gene/pseudogene))
- MX1 (MX dynamin like GTPase 1)
- MYD88 (MYD88 innate immune signal transduction adaptor)
- NAIP (NLR family apoptosis inhibitory protein)
- NEWENTRY
- NME1 (NME/NM23 nucleoside diphosphate kinase 1)
- NOTCH1 (notch receptor 1)
- OXTR (oxytocin receptor)
- PGLYRP1 (peptidoglycan recognition protein 1)
- PIDD1 (p53-induced death domain protein 1)
- PON1 (paraoxonase 1)
- PPARG (peroxisome proliferator activated receptor gamma)
- PRNP (prion protein (Kanno blood group))
- PRUNE1 (prune exopolyphosphatase 1)
- PTGS2 (prostaglandin-endoperoxide synthase 2)
- RAD51 (RAD51 recombinase)
- RECQL (RecQ like helicase)
- REG3A (regenerating family member 3 alpha)
- RHCE (Rh blood group CcEe antigens)
- RHD (Rh blood group D antigen)
- RIGI (RNA sensor RIG-I)
- RYR2 (ryanodine receptor 2)
- S100A12 (S100 calcium binding protein A12)
- S100A4 (S100 calcium binding protein A4)
- SCFD1 (sec1 family domain containing 1)
- SEPTIN8 (septin 8)
- SFTPD (surfactant protein D)
- SLC22A2 (solute carrier family 22 member 2)
- SLC24A2 (solute carrier family 24 member 2)
- SLC2A1 (solute carrier family 2 member 1)
- SLC2A3 (solute carrier family 2 member 3)
- SLC31A2 (solute carrier family 31 member 2)
- SLC6A4 (solute carrier family 6 member 4)
- SNCA (synuclein alpha)
- SNCB (synuclein beta)
- STAU1 (staufen double-stranded RNA binding protein 1)
- STIM1 (stromal interaction molecule 1)
- STOM (stomatin)
- STOML1 (stomatin like 1)
- STOML2 (stomatin like 2)
- STUB1 (STIP1 homology and U-box containing protein 1)
- STX5 (syntaxin 5)
- TEK (TEK receptor tyrosine kinase)
- TIE1 (tyrosine kinase with immunoglobulin like and EGF like domains 1)
- TNFRSF13B (TNF receptor superfamily member 13B)
- TNFSF18 (TNF superfamily member 18)
- TP53 (tumor protein p53)
- TTR (transthyretin)
- TYSND1 (trypsin like peroxisomal matrix peptidase 1)
- UCP2 (uncoupling protein 2)
- UGDH (UDP-glucose 6-dehydrogenase)
- VCP (valosin containing protein)
- VDAC1 (voltage dependent anion channel 1)
- XRN2 (5'-3' exoribonuclease 2)
